toxoplasmosis
Homo sapiens, Harmonizome dataset DISEASES Text-mining Gene-Disease Association Evidence Scores

A coccidiosis that has_material_basis_in protozoan Toxoplasma gondii. The parasite effects most genera of warm-blooded animals, including humans, but the primary host is the felid (cat) family. Animals are infected by eating infected meat, by ingestion of feces of a cat that has itself recently been infected, or transmission_by mother to fetus. The symptoms include bilateral, nontender cervical or axillary lymphadenopathy, fever, malaise, myalgia, hepatosplenomegaly, anemia and leukopenia. (Human Disease Ontology, DOID_9965)

Set type: disease
Association: gene-disease associations from automated text-mining of biomedical literature
Measurement: association by text-mining

Genes (180):
CD4, CD79A, GPAT3, DHFR, BAG1, CD9, OR2G2, ADK, CENPV, CD99, TSPO, RHCE, IFNG, STAB2, TOX, ZNF35, TOX4, FDXR, RHD, IDO1, NDUFB9, KLRG1, LUC7L, IL2, BAG5,
TES, SNRPF, TNF, IL10, UPRT, MCM8, MYD88, NELFCD, SAG, EXTL3, OR10A4, TBX21, CD40, RACK1, OXSM, MMD2, CARTPT, ADA2, FDPS, CD40LG, OSTC, PFN4, LY75, BSX, GOLIM4,
TLR2, HSPA4, GGPS1, ERAP1, TRIO, DHPS, DERA, CATSPER1, UQCRFS1, ZNF77, CCR5, PFN1, ALB, PFN2, SERPINA2, OVGP1, SUB1, TLR9, HLA-B, THAP3, B2M, H1-2, NT5C, ALPG, ALPP,
ALPL, TLR4, AKR1D1, CNST, IL6, ICAM1, HLA-C, SMUG1, SRCIN1, CCL3, CYP11B1, SOCS2, CCL2, UCP2, ART3, IRF8, AHR, ART1, SEMA4A, MYRF, CCR2, UNC93B1, IL4, ATG7, DEFA5,
GBP1, CD34, LCK, GLB1, CHST3, TICAM2, CD59, SKP1, TNFRSF1B, IL27RA, CSN1S1, EIF2AK4, HLA-A, CD244, TNFRSF1A, CFD, ACTG1, IVD, UHRF1, CYP3A4, ALYREF, HAT1, SNORA29, CD80, CRP,
CD276, S100A9, STIL, TRAF6, ICOSLG, POU3F4, GGT1, CTSL, GSTA3, COL2A1, GSTA2, GSTA4, ATG5, PKLR, GSTA1, CCL21, STYK1, HES2, SIX6, BLOC1S6, TYMS, IRAK4, OR4F29, NGDN, CCL5,
ABCA4, TPRG1L, FLNB, DYNLRB1, DPAGT1, DRD1, H2AC20, H2AC19, H2AC18, UPP1, CXCL10, IFI30, DRD5, ACE, RAG2, ALOX12, NRL, WIPF2, CHL1, MLXIPL, P2RX7, NDUFS7, ADRB1, NDUFS4, WDFY2,
ANG, LARS1, HLA-G, MAOA, KRT18
